Tbx18 (T-box18)
Mus musculus, TFLink, small- and large-scale evidence

Targets (1):
- Snai2 (snail family zinc finger 2)
